Organism: Rattus norvegicus
Source: Gene Ontology annotations
Aspect: molecular function
Evidence codes: IEA electronic annotation; ISO sequence orthology

Genes annotated directly (1):
- Bltp3b (bridge-like lipid transfer protein family member 3B): enables, IEA; ISO

GO term: GARP complex binding
Binding to a GARP complex.
Identifier: GO:0062069
Parent terms: is a protein-containing complex binding
